Organism: Homo sapiens
Source: Harmonizome dataset GeneRIF Biological Term Annotations
Set type: biological term
Association: gene-biological term associations from literature-supported statements describing functions of genes
Measurement: association by literature curation

Genes (510):
PTTG1, HMMR, IL4, UCHL5, ANKHD1, PSMB9, CCND1, MAPK1, DKK1, CDH2, RASSF1, GATA2, DNMT3A, IL12RB2, IGES, TERF2, SERPINF1, KLRK1, IL17A, CD163, B2M, MIR30A, HRAS, WNT3A, CDKN2A,
CD4, FCGR3B, RARA, PDZK1, CEACAM6, IER3, IRF4, DDX5, CCL4, HSPA1A, MUC1, YY1, TNFRSF11B, IGF1R, AKT1, WWTR1, CCNK, POLR1G, MIR34C, MDK, MIR125A, CASP10, IFNAR1, MIB2, PIK3R2,
SOCS1, EIF4E, AMBP, BCL9, PIK3CA, PMAIP1, SFRP1, MMP9, PLAUR, NAMPT, CCN1, CYP2C19, BRAF, MIR135B, MIR140, MET, CST3, SPP1, KDR, CD274, ZDHHC9, IGHM, NCAM1, TRAF3, CD80,
SELP, CARD11, XAF1, SPA17, KCNH2, PTEN, FASLG, COL18A1, CD226, ANGPT1, MTHFR, CD74, CD9, CD28, IL11, DIABLO, ANXA2, IL1RN, PTX3, ANXA2R, FLT4, EPO, PDPK1, MAGEC1, MIR126,
HCK, PTPRC, EPHB4, EEF1A2, CDC37, LILRB1, RUNX1, NRAS, IRS1, CCR5, PTGS2, DEPDC1, ENG, LRP6, TLR5, GSK3A, TNFSF8, HLA-B, TNFRSF1B, ITGA4, KRAS, LY9, NCR1, HSP90AA1, MUC16,
TSC2, CDH6, CEBPB, INHBA, MIR29B1, CASP8, IL3, CD38, MIR21, ITGA5, PPARG, TGFB1, CRBN, FGFR3, KREMEN2, COPS9, JAK2, TNFRSF6B, CCL3, HLA-G, BSG, SIRT1, STOML2, EPHX1, CSNK2A1,
MEFV, NFKBIA, HPSE, DNMT3B, CIITA, FRZB, CCNE1, TNFRSF10A, SFRP4, TJP1, CTAG1B, PIK3CG, IL27, MYC, ABCG2, PPP2R2B, SERPINE1, IL2, SRGN, CD40, LRP5, MIR199A1, GSTM1, MIR199A2, CXCL12,
NR1I2, MTOR, NSD2, ORC4, HSPA5, ACKR1, SNAI1, TNFSF13, CD200, TRIAP1, URI1, PF4, ZKSCAN3, IFNL1, SKP2, PAK2, RELA, ILK, IL6R, SPANXB1, GDF15, KLF9, BAG6, TNFRSF10B, SELPLG,
BNIP3, PLK2, IFN1@, PDGFB, KLF4, BCL2L11, RHOA, MAF, RAF1, TNFSF11, SPDYA, CYP2C8, ABCB4, ITGAV, CTLA4, XPO5, TAP1, CCND2, SHC3, DNMT1, RASD1, HGFAC, JAG1, YWHAZ, PAK1,
BMI1, NFKB1, FLT1, ITGB1, ESR1, FGF2, SFRP5, ULK4, CD44, CD47, PASD1, SELENOW, PTPN6, TAP2, HOXB7, SSX2, SP7, TP53, PTK2B, LYN, VCAM1, SLAMF7, CDKN2B, EGR1, XRCC5,
CDKN3, MMP2, IL16, IRF8, TNFRSF11A, PDGFA, MIR34B, HAS1, MAPKAPK2, FCGR2B, IKBKB, MIR203A, HNF1A, MAFB, TGFBR3, CDK2, P2RX7, CPB2, CD79A, IBSP, TERF1, CD82, IL10, IL1B, CXCL8,
SCARA3, XRCC4, COL1A1, JAK1, SPI1, XBP1, CD34, TNFSF13B, CMTM5, GSTT1, LRP1, ABCC1, CKS1B, CD79B, CCR6, MVP, CR2, RAD23B, NES, XRCC3, USP14, H2AX, PIM2, DLL1, DEPTOR,
MAPK9, GDE1, PROKR1, LTA, NOTCH1, CD244, CCL20, KIR3DS1, IKZF1, EPAS1, CRP, EIF2A, SMAD2, GFI1, WT1, SGK1, ADAMTS13, MAP3K8, TERT, IL18, FYN, ITGB3, MIR29B2, CYP3A4, HSPA8,
PLK1, GBA1, CYP3A5, IFNAR2, STAT3, MIR29A, EGFR, APOC1, CFLAR, MBL2, AGO2, IGH, TGFBR2, PAX5, IL21, PDCD5, SSX4, CTNNB1, MICA, MKNK1, PML, ANGPT2, TNFRSF13C, IDO1, SOD2,
MIR15A, TANK, BIK, BGLAP, ANG, IFNA2, TNF, IGFBP1, SOX4, PSMB5, TLR4, CYP2D6, XPO1, EPHB2, ERBB3, AICDA, PROK1, GAB1, RHOD, GAB2, BIRC2, IFNG, PCNA, TNFSF10, BTK,
MS4A1, CCL2, MTRR, SULF1, RAC1, LAG3, MAPK8, MAGEC2, VEGFA, PIK3CB, GPRC5D, GSTP1, RPSA, IFI6, CASR, TLR3, PTK2, BDNF, TNFRSF1A, KRT81, HSF1, IL1A, APEX1, NQO1, FBXW7,
YBX1, MIR17HG, NFKB2, MIR125B2, PROCR, SOST, IL11RA, IGK, CXCL10, MMP1, VHL, NR1I3, GPR37, SEMG1, PTN, MAPK3, NPM1, IGL, HGF, SDC1, CCL25, CYLD, BMP6, SSX1, CDKN1B,
SOCS3, BCL2, TIMP1, RELB, TNFRSF13B, HAMP, SULF2, CALCR, KIT, LIG4, DICER1, MSLN, MAPK7, ESM1, ST3GAL6, SP1, AREG, SLC7A5, TNFSF9, ICAM1, NFIL3, CYP1B1, BCL3, TRIM13, TDG,
WWOX, BMP2, MCL1, IL6, KREMEN1, GRK6, STAT1, HIF1A, HLA-A, FAIM, MYD88, SHH, HSPB1, PRKAB1, RB1, NCR3, CD81, MYEOV, ID4, TIMP2, MIR125B1, IL33, CRTC2, CCR2, CXCR4,
JAG2, IGF1, SFRP2, CD19, CTAG2, THBS1, PARP14, RUNX2, MAGEA3, DAZAP2, TPPP, OSM, PSMA6, NTRK2, TNFRSF17, EIF4G1, NCOR2, PCDH10, GSK3B, EPOR, ABCB1, SH3GL1, PLAT, RANBP2, IGLC2,
ACP5, MIR16-1, BCL2L1, BIRC5, PIK3R1, AURKA, JUN, PRDM1, CDKN2C, TNPO1

Gene set: myeloma
A bone marrow-based plasma cell neoplasm characterized by a serum monoclonal protein and skeletal destruction with osteolytic lesions, pathological fractures, bone pain, hypercalcemia, and anemia. Clinical variants include non-secretory myeloma, smoldering myeloma, indolent myeloma, and plasma cell leukemia. (WHO, 2001). A myeloma that is located_in the plasma cells in bone marrow.|A malignancy of mature PLASMA CELLS engaging in monoclonal immunoglobulin production. It is characterized by hyperglobulinemia, excess Bence-Jones proteins (free monoclonal IMMUNOGLOBULIN LIGHT CHAINS) in the urine, skeletal destruction, bone pain, and fractures. Other features include ANEMIA; HYPERCALCEMIA; and RENAL INSUFFICIENCY. (Experimental Factor Ontology, EFO_0001378)
